Organism: Mus musculus
Source: miEAA, GO Annotations indirect mature

microRNAs (64):
mmu-miR-466i-3p, mmu-miR-692, mmu-miR-362-3p, mmu-miR-340-5p, mmu-miR-129-2-3p, mmu-miR-495-3p, mmu-miR-466a-3p, mmu-miR-329-3p, mmu-miR-21a-5p, mmu-miR-466e-3p, mmu-miR-7b-5p, mmu-miR-3470b, mmu-miR-466l-5p, mmu-miR-181a-5p, mmu-miR-129-1-3p, mmu-miR-3087-3p, mmu-miR-320-3p, mmu-miR-124-3p, mmu-miR-743a-3p, mmu-miR-411-5p, mmu-miR-301b-3p, mmu-miR-338-5p, mmu-miR-466i-5p, mmu-miR-5101, mmu-miR-298-5p,
mmu-miR-136-5p, mmu-miR-669f-3p, mmu-miR-3085-3p, mmu-miR-466k, mmu-miR-3074-2-3p, mmu-miR-3064-5p, mmu-miR-297a-5p, mmu-miR-1192, mmu-miR-466m-3p, mmu-miR-17-5p, mmu-miR-212-3p, mmu-miR-98-5p, mmu-miR-126a-3p, mmu-miR-129-5p, mmu-miR-132-3p, mmu-miR-204-5p, mmu-miR-3065-5p, mmu-miR-467f, mmu-miR-712-5p, mmu-miR-297b-3p, mmu-miR-181b-5p, mmu-miR-181d-5p, mmu-miR-324-3p, mmu-miR-669b-5p, mmu-miR-195a-5p,
mmu-miR-467g, mmu-miR-425-5p, mmu-miR-466d-5p, mmu-miR-466o-3p, mmu-miR-377-3p, mmu-miR-466f-3p, mmu-miR-466d-3p, mmu-miR-743b-3p, mmu-miR-181c-5p, mmu-miR-15a-5p, mmu-miR-669m-3p, mmu-miR-190a-5p, mmu-miR-9-5p, mmu-miR-30e-5p

microRNA set: metallopeptidase activity (GO:0008237)
